Set: REACTOME_CELL_SURFACE_INTERACTIONS_AT_THE_VASCULAR_WALL
Species: Mus musculus
Database: MSigDB 2026.2.Mm, Reactome pathways
Description: Cell surface interactions at the vascular wall
Exact source: R-MMU-202733

Members (197):
Angpt1, Angpt2, Angpt4, Apob, Atp1b1, Atp1b2, Atp1b3, Bsg, Cav1, Cd177, Cd244a, Cd44, Cd47, Cd48, Cd74, Ceacam1, Cxadr, Dok2, Epcam, Esam, F11r, F2, Fcamr, Fn1, Fyn,
Gas6, Glg1, Grb14, Grb2, Grb7, Hras, Igha, Ighv1-11, Ighv1-12, Ighv1-15, Ighv1-16, Ighv1-18, Ighv1-19, Ighv1-20, Ighv1-22, Ighv1-23, Ighv1-24, Ighv1-26, Ighv1-31, Ighv1-34, Ighv1-36, Ighv1-37, Ighv1-39, Ighv1-4, Ighv1-42,
Ighv1-43, Ighv1-47, Ighv1-49, Ighv1-5, Ighv1-50, Ighv1-52, Ighv1-53, Ighv1-54, Ighv1-55, Ighv1-56, Ighv1-58, Ighv1-59, Ighv1-61, Ighv1-62-2, Ighv1-62-3, Ighv1-63, Ighv1-64, Ighv1-66, Ighv1-67, Ighv1-69, Ighv1-7, Ighv1-71, Ighv1-72, Ighv1-74, Ighv1-75,
Ighv1-76, Ighv1-77, Ighv1-78, Ighv1-80, Ighv1-81, Ighv1-82, Ighv1-84, Ighv1-85, Ighv1-9, Ighv11-1, Ighv11-2, Ighv12-3, Ighv14-1, Ighv14-2, Ighv14-3, Ighv14-4, Ighv15-2, Ighv3-1, Ighv3-3, Ighv3-4, Ighv3-5, Ighv3-6, Ighv3-8, Ighv4-1, Ighv5-12,
Ighv5-12-4, Ighv5-16, Ighv5-2, Ighv5-4, Ighv5-6, Ighv5-9, Ighv5-9-1, Ighv8-11, Ighv8-12, Ighv8-13, Ighv8-2, Ighv8-4, Ighv8-5, Ighv8-6, Ighv8-8, Ighv8-9, Igkv1-131, Igkv1-132, Igkv1-133, Igkv1-135, Igkv1-35, Igkv11-125, Igkv12-98, Igkv13-84, Igkv13-85,
Igkv15-103, Igkv17-121, Igkv18-36, Igkv2-109, Igkv2-137, Igkv20-101-2, Igkv8-21, Iglc1, Iglc2, Igll1, Inpp5d, Itga3, Itga4, Itga5, Itga6, Itgal, Itgam, Itgav, Itgax, Itgb1, Itgb3, Jam2, Jam3, Jaml, Jchain,
Kras, Lck, Lyn, Mag, Mertk, Mif, Mmp1b, Olr1, Pecam1, Pf4, Pik3ca, Pik3cb, Pik3r1, Pik3r2, Plcg1, Ppia, Ppil2, Proc, Procr, Pros1, Ptpn11, Ptpn6, Sele, Sell, Selp,
Selplg, Shc1, Sirpa, Slc16a1, Slc16a3, Slc16a8, Slc3a2, Slc7a10, Slc7a11, Slc7a5, Slc7a6, Slc7a7, Slc7a8, Slc7a9, Sos1, Spn, Src, Tek, Thbd, Tnfrsf10b, Trem1, Yes1
